medium-chain fatty acid omega-hydroxylase activity
Sus scrofa, Gene Ontology annotations

Catalysis of the reaction: an omega-methyl-medium-chain fatty acid + O2 + reduced [NADPH--hemoprotein reductase] = an omega-hydroxy-medium-chain fatty acid + H+ + H2O + oxidized [NADPH--hemoprotein reductase]. A medium-chain fatty acid has an aliphatic tail containing 6 to 12 carbons.

Identifier: GO:0140981
Parent terms: is a fatty acid omega-hydroxylase activity
Aspect: molecular function
Evidence codes: IEA electronic annotation

Genes annotated directly (1):
- CYP2D6 (cytochrome P450 family 2 subfamily D member 6): enables, IEA
